Organism: Homo sapiens
Source: Harmonizome dataset GO Biological Process Annotations 2025
Set type: biological process
Association: gene-biological process associations from curated gene annotations
Measurement: association by literature curation

Genes (12):
ACTN3, CBFA2T3, FBP1, FLCN, GIT1, HDAC4, NCOR1, NUPR1, PPARA, SIRT6, TIGAR, TRIM63

Set: negative regulation of glycolytic process
Any process that stops, prevents, or reduces the frequency, rate or extent of glycolysis. (Gene Ontology, GO_0045820)
Link: http://amigo.geneontology.org/amigo/term/GO:0045820
